Organism: Homo sapiens
Source: Enrichr library Virus-Host PPI P-HIPSTer 2020
Set type: human proteins that interact, or are predicted to interact, with a virus or viral protein
Resource: http://phipster.org/

Genes (16):
ATM, BRCA1, GRB2, KATNAL2, PSMC4, PSMC6, SPG7, SRC, STAT1, STAT3, TAP2, TERF1, TERF2, TK1, VCP, YME1L1

Gene set: Human rhinovirus A80 2C
